Phenotype: Short foot
Species: Homo sapiens
Database: Human Phenotype Ontology gene annotations
Description: A measured foot length that is more than 2 SD below the mean for a newborn of 27 - 41 weeks gestation, or foot that is less than the 3rd centile for individuals from birth to 16 years of age (objective). Alternatively, a foot that appears disproportionately short (subjective).
Identifier: HP:0001773
Synonyms: Hypoplastic feet; Short feet; Small feet
Parent terms: is a Aplasia/Hypoplasia involving bones of the feet

Genes with this phenotype in their diseases (160):
- SNRPN: Prader-Willi syndrome due to maternal uniparental disomy of chromosome 15 (ORPHA:98754, frequent); Prader-Willi syndrome due to paternal deletion of 15q11q13 type 2 (ORPHA:177904, frequent); Prader-Willi syndrome due to paternal deletion of 15q11q13 type 1 (ORPHA:177901, frequent); 2 more
- IFT140: Jeune syndrome (ORPHA:474, frequent)
- PWAR1: Prader-Willi syndrome (OMIM:176270, very frequent)
- PRDM16: 1p36 deletion syndrome (ORPHA:1606, very frequent)
- KCNJ5: Andersen-Tawil syndrome (ORPHA:37553, occasional)
- FAM50A (family with sequence similarity 50 member A): Armfield syndrome (OMIM:300261)
- IHH: Brachydactyly type A1 (ORPHA:93388, very frequent)
- SLC35C1: leukocyte adhesion deficiency type II (OMIM:266265, 2/2)
- ARID2: Coffin-Siris syndrome 6 (OMIM:617808, 1/1)
- SIM1: SIM1-related Prader-Willi-like syndrome (ORPHA:398079, frequent)
- NGLY1: congenital disorder of deglycosylation 1 (OMIM:615273, 13/13)
- UBE2A: X-linked intellectual disability, Nascimento type (ORPHA:163956, frequent); intellectual developmental disorder, X-linked, syndromic, Nascimento type (OMIM:300860, 3/3)
- GDF5: Brachydactyly type A2 (ORPHA:93396, frequent); Brachydactyly type A1 (ORPHA:93388, very frequent); acromesomelic dysplasia 2A (OMIM:200700); 2 more
- SKI: 1p36 deletion syndrome (ORPHA:1606, very frequent)
- WDR81: cerebellar ataxia, impaired intellectual development, and dysequilibrium syndrome 2 (OMIM:610185)
- FBXL4: mitochondrial DNA depletion syndrome 13 (OMIM:615471, occasional)
- GALNT2: congenital disorder of glycosylation, type iit (OMIM:618885)
- MSL3: Basilicata-Akhtar syndrome (OMIM:301032, 3/16)
- SMAD4: Myhre syndrome (OMIM:139210, 11/11)
- DYNC2LI1 (dynein cytoplasmic 2 light intermediate chain 1): Jeune syndrome (ORPHA:474, frequent)
- FGFR2: Pfeiffer syndrome type 3 (ORPHA:93260, frequent); Pfeiffer syndrome type 1 (ORPHA:93258, frequent); Pfeiffer syndrome type 2 (ORPHA:93259, frequent)
- LAS1L: Wilson-Turner syndrome (ORPHA:3459, very frequent); Wilson-Turner syndrome (OMIM:309585, 3/14)
- CERT1: intellectual disability, autosomal dominant 34 (OMIM:616351, 1/3)
- KCNJ2: Andersen-Tawil syndrome (OMIM:170390); Andersen-Tawil syndrome (ORPHA:37553, occasional)
- DYNC2H1: Short rib-polydactyly syndrome, Verma-Naumoff type (ORPHA:93271, very frequent); Jeune syndrome (ORPHA:474, frequent)
- NTNG1: Atypical Rett syndrome (ORPHA:3095, frequent)
- B3GLCT: Peters plus syndrome (ORPHA:709, very frequent); Peters plus syndrome (OMIM:261540)
- SNHG14: Prader-Willi syndrome (OMIM:176270, very frequent)
- TUBB3: Cortical dysgenesis with pontocerebellar hypoplasia due to TUBB3 mutation (ORPHA:300570, occasional)
- MASP1: 3MC syndrome 1 (OMIM:257920)
- NOG: Brachydactyly type B2 (ORPHA:140908, very frequent); multiple synostoses syndrome 1 (OMIM:186500)
- TRRAP: developmental delay with or without dysmorphic facies and autism (OMIM:618454)
- GPC3: Simpson-Golabi-Behmel syndrome (ORPHA:373, very frequent); Simpson-Golabi-Behmel syndrome type 1 (OMIM:312870)
- RNF2: Luo-Schoch-Yamamoto syndrome (OMIM:619460, 1/2)
- HDAC4: 2q37 microdeletion syndrome (ORPHA:1001, frequent)
- MAP3K7: cardiospondylocarpofacial syndrome (OMIM:157800)
- GTF3C3: neurodevelopmental disorder with dysmorphic facies, brain anomalies, and seizures (OMIM:621201, 1/12)
- POC1A: short stature-onychodysplasia-facial dysmorphism-hypotrichosis syndrome (OMIM:614813, 5/5)
- CCBE1: Hennekam lymphangiectasia-lymphedema syndrome 1 (OMIM:235510)
- BRD4: Cornelia de Lange syndrome (ORPHA:199, very frequent)
- WDR35: Short rib-polydactyly syndrome, Verma-Naumoff type (ORPHA:93271, very frequent)
- COL2A1: spondyloperipheral dysplasia (OMIM:271700); Platyspondylic dysplasia, Torrance type (ORPHA:85166, very frequent)
- ZFX: intellectual developmental disorder, X-linked, syndromic 37 (OMIM:301118, 1/18)
- MIR140 (microRNA 140): spondyloepiphyseal dysplasia, nishimura type (OMIM:618618, 3/3)
- DYNC2I2: Short rib-polydactyly syndrome, Verma-Naumoff type (ORPHA:93271, very frequent); Jeune syndrome (ORPHA:474, frequent)
- CHD6: Hallermann-Streiff syndrome (ORPHA:2108, occasional)
- COL11A1: fibrochondrogenesis 1 (OMIM:228520)
- KDM6B: neurodevelopmental disorder with coarse facies and mild distal skeletal abnormalities (OMIM:618505, 2/2)
- MMP23B: 1p36 deletion syndrome (ORPHA:1606, very frequent)
- LRRC7: autosomal dominant intellectual developmental disorder 77 (OMIM:621415, 1/1)
- ARL6 (ARF like GTPase 6): Bardet-Biedl syndrome 1 (OMIM:209900)
- SMC3 (structural maintenance of chromosomes 3): Cornelia de Lange syndrome 3 (OMIM:610759, 12/14); Cornelia de Lange syndrome (ORPHA:199, very frequent)
- GABBR2: neurodevelopmental disorder with poor language and loss of hand skills (OMIM:617903, 1/1); Atypical Rett syndrome (ORPHA:3095, frequent)
- BMPR1B: Brachydactyly type A2 (ORPHA:93396, frequent); Brachydactyly type A1 (ORPHA:93388, very frequent); Acromesomelic dysplasia, Grebe type (ORPHA:2098, very frequent)
- BPNT2 (3'(2'), 5'-bisphosphate nucleotidase 2): chondrodysplasia with joint dislocations, gPAPP type (OMIM:614078)
- SMC1A: Cornelia de Lange syndrome 2 (OMIM:300590); developmental and epileptic encephalopathy, 85, with or without midline brain defects (OMIM:301044, 1/1); Atypical Rett syndrome (ORPHA:3095, frequent); 1 more
- BMP2: Brachydactyly type A2 (ORPHA:93396, frequent)
- DYRK1A: Intellectual disability syndrome due to a DYRK1A point mutation (ORPHA:464311, occasional)
- DYNC2I1: Short rib-polydactyly syndrome, Verma-Naumoff type (ORPHA:93271, very frequent); Jeune syndrome (ORPHA:474, frequent)
- KCNAB2: 1p36 deletion syndrome (ORPHA:1606, very frequent)
- COL3A1: Acrogeria (ORPHA:2500, frequent)
- FGFR3: Muenke syndrome (ORPHA:53271, frequent)
- DYNC1H1: cortical dysplasia, complex, with other brain malformations 13 (OMIM:614563, 1/1)
- KDM4B: intellectual developmental disorder, autosomal dominant 65 (OMIM:619320, 1/9)
- MEG3: Temple syndrome due to paternal 14q32.2 hypomethylation (ORPHA:254531, very frequent); Temple syndrome due to paternal 14q32.2 microdeletion (ORPHA:254525, very frequent); Temple syndrome due to maternal uniparental disomy of chromosome 14 (ORPHA:96184, very frequent)
- FBXO11 (F-box protein 11): intellectual developmental disorder with dysmorphic facies and behavioral abnormalities (OMIM:618089)
- SLC26A2: Achondrogenesis type 1B (ORPHA:93298, very frequent)
- DLK1: Temple syndrome due to paternal 14q32.2 hypomethylation (ORPHA:254531, very frequent); Temple syndrome due to paternal 14q32.2 microdeletion (ORPHA:254525, very frequent); Temple syndrome due to maternal uniparental disomy of chromosome 14 (ORPHA:96184, very frequent)
- NDN: Prader-Willi syndrome due to maternal uniparental disomy of chromosome 15 (ORPHA:98754, frequent); Prader-Willi syndrome due to paternal deletion of 15q11q13 type 2 (ORPHA:177904, frequent); Prader-Willi syndrome due to paternal deletion of 15q11q13 type 1 (ORPHA:177901, frequent); 1 more
- HDAC8: Wilson-Turner syndrome (ORPHA:3459, very frequent); Cornelia de Lange syndrome 5 (OMIM:300882, 3/5); Cornelia de Lange syndrome (ORPHA:199, very frequent)
- MECP2: Rett syndrome (OMIM:312750, 2/12); Atypical Rett syndrome (ORPHA:3095, frequent); intellectual developmental disorder, X-linked, syndromic, Lubs type (OMIM:300260, 3/4)
- SATB1: KOHLSCHUTTER-TONZ SYNDROME-LIKE (OMIM:619229, 2/25)
- HDAC6: X-linked dominant chondrodysplasia, Chassaing-Lacombe type (ORPHA:163966, very frequent)
- PTH1R: Eiken syndrome (ORPHA:79106, frequent)
- TRPS1: trichorhinophalangeal syndrome, type III (OMIM:190351)
- ZMYM2 (zinc finger MYM-type containing 2): neurodevelopmental-craniofacial syndrome with variable renal and cardiac abnormalities (OMIM:619522, 1/19)
- KIAA0753 (KIAA0753): Jeune syndrome (ORPHA:474, frequent)
- PIGN: Multiple congenital anomalies-hypotonia-seizures syndrome (ORPHA:280633, frequent)
- ADAMTSL2: geleophysic dysplasia 1 (OMIM:231050); Dermatosparaxis Ehlers-Danlos syndrome (ORPHA:1901, frequent); Geleophysic dysplasia (ORPHA:2623, frequent)
- RECQL4 (RecQ like helicase 4): Rothmund-Thomson syndrome type 2 (OMIM:268400)
- SNORD115-1 (small nucleolar RNA, C/D box 115-1): Prader-Willi syndrome (OMIM:176270, very frequent)
- COG1: COG1-congenital disorder of glycosylation (OMIM:611209)
- PIGL: CHIME syndrome (ORPHA:3474, frequent)
- CAMK2G: intellectual developmental disorder 59 (OMIM:618522, 1/1)
- AHDC1: AHDC1-related intellectual disability - obstructive sleep apnea - mild dysmorphism syndrome (OMIM:615829, 4/6)
- MKRN3-AS1: Prader-Willi syndrome (OMIM:176270, very frequent)
- PWRN1: Prader-Willi syndrome (OMIM:176270, very frequent)
- CASZ1: 1p36 deletion syndrome (ORPHA:1606, very frequent)
- ADAMTS2: Dermatosparaxis Ehlers-Danlos syndrome (ORPHA:1901, frequent)
- TBL1XR1: Pierpont syndrome (OMIM:602342)
- IFT80: Short rib-polydactyly syndrome, Verma-Naumoff type (ORPHA:93271, very frequent); Jeune syndrome (ORPHA:474, frequent); asphyxiating thoracic dystrophy 2 (OMIM:611263)
- GJA1: oculodentodigital dysplasia, autosomal recessive (OMIM:257850)
- LUZP1: 1p36 deletion syndrome (ORPHA:1606, very frequent)
- BBS1: Bardet-Biedl syndrome 1 (OMIM:209900)
- RNU4ATAC: microcephalic osteodysplastic primordial dwarfism type I (OMIM:210710, 1/10)
- LMBR1: laurin-Sandrow syndrome (OMIM:135750)
- WDR19: Jeune syndrome (ORPHA:474, frequent); asphyxiating thoracic dystrophy 5 (OMIM:614376, 1/1)
- HNRNPR: neurodevelopmental disorder with dysmorphic facies and skeletal and brain abnormalities (OMIM:620073, 3/4)
- PDGFRB: acroosteolysis-keloid-like lesions-premature aging syndrome (OMIM:601812, 1/4)
- KIF5C: complex cortical dysplasia with other brain malformations 2 (OMIM:615282, 1/1)
- TELO2: TELO2-related intellectual disability-neurodevelopmental disorder (ORPHA:488642, occasional)
- FGD1: Aarskog-Scott syndrome (ORPHA:915, very frequent); Aarskog-Scott syndrome, X-linked (OMIM:305400)
- HUWE1: intellectual developmental disorder, X-linked, syndromic, Turner type (OMIM:309590)
- SON: ZTTK syndrome (OMIM:617140)
- MKRN3: Prader-Willi syndrome (OMIM:176270, very frequent)
- WDR26: Skraban-Deardorff syndrome (OMIM:617616, 2/8)
- USP7: Hao-Fountain syndrome due to 16p13.2 microdeletion (ORPHA:500055, occasional)
- ERI1: spondyloepimetaphyseal dysplasia, Guo-Campeau type (OMIM:620663, 1/1)
- CDKL5: developmental and epileptic encephalopathy, 2 (OMIM:300672, 1/5); Atypical Rett syndrome (ORPHA:3095, frequent)
- LTBP3: geleophysic dysplasia 3 (OMIM:617809); Geleophysic dysplasia (ORPHA:2623, frequent)
- OCA2: Prader-Willi syndrome due to maternal uniparental disomy of chromosome 15 (ORPHA:98754, frequent); Prader-Willi syndrome due to paternal deletion of 15q11q13 type 2 (ORPHA:177904, frequent); Prader-Willi syndrome due to paternal deletion of 15q11q13 type 1 (ORPHA:177901, frequent)
- SPEN: 1p36 deletion syndrome (ORPHA:1606, very frequent)
- PRKCZ (protein kinase C zeta): 1p36 deletion syndrome (ORPHA:1606, very frequent)
- PPM1D: intellectual developmental disorder with gastrointestinal difficulties and high pain threshold (OMIM:617450, 7/8)
- SHOX: SHOX-related short stature (ORPHA:314795, very frequent)
- TTC21B: Jeune syndrome (ORPHA:474, frequent)
- SPART (spartin): Troyer syndrome (OMIM:275900, 2/2)
- RAD21: Cornelia de Lange syndrome (ORPHA:199, very frequent)
- FMR1: Xq27.3q28 duplication syndrome (ORPHA:261483, very frequent)
- UBE4B: 1p36 deletion syndrome (ORPHA:1606, very frequent)
- IFT172: Jeune syndrome (ORPHA:474, frequent)
- TBCE (tubulin folding cofactor E): hypoparathyroidism-retardation-dysmorphism syndrome (OMIM:241410); autosomal recessive Kenny-Caffey syndrome (OMIM:244460); Sanjad-Sakati syndrome (ORPHA:2323, very frequent); 1 more
- CENPE: microcephaly 13, primary, autosomal recessive (OMIM:616051, 2/2)
- GABRD: 1p36 deletion syndrome (ORPHA:1606, very frequent)
- RTL1: Temple syndrome due to paternal 14q32.2 hypomethylation (ORPHA:254531, very frequent); Temple syndrome due to paternal 14q32.2 microdeletion (ORPHA:254525, very frequent); Temple syndrome due to maternal uniparental disomy of chromosome 14 (ORPHA:96184, very frequent)
- INPPL1: opsismodysplasia (OMIM:258480, 9/9)
- TRIP11: Achondrogenesis type 1A (ORPHA:93299, frequent)
- MAU2: Cornelia de Lange syndrome (ORPHA:199, very frequent); Cornelia de Lange syndrome 7 (OMIM:621570, 8/18)
- SATB2: SATB2-associated syndrome due to a pathogenic variant (ORPHA:576283, occasional); SATB2-associated syndrome due to a chromosomal rearrangement (ORPHA:251028, occasional)
- CEP120: Jeune syndrome (ORPHA:474, frequent)
- HOXA13: hand-foot-genital syndrome (OMIM:140000, 3/3)
- KDM5C: intellectual developmental disorder, X-linked, syndromic, Claes-Jensen type (OMIM:300534, 3/3)
- HERC2 (HECT and RLD domain containing E3 ubiquitin protein ligase 2): Prader-Willi syndrome (OMIM:176270, very frequent)
- IGF1R: growth delay due to insulin-like growth factor I resistance (OMIM:270450)
- FBN1: geleophysic dysplasia 2 (OMIM:614185, 19/19); Geleophysic dysplasia (ORPHA:2623, frequent); Acromicric dysplasia (OMIM:102370)
- CRELD1: Jeffries-Lakhani neurodevelopmental syndrome (OMIM:620771, 1/18)
- CTSK: Pycnodysostosis (ORPHA:763, frequent)
- CCDC28B: Bardet-Biedl syndrome 1 (OMIM:209900)
- NIPBL: Cornelia de Lange syndrome 1 (OMIM:122470, 6/6); Cornelia de Lange syndrome (ORPHA:199, very frequent)
- HSPG2: 1p36 deletion syndrome (ORPHA:1606, very frequent)
- GPC4: Simpson-Golabi-Behmel syndrome (ORPHA:373, very frequent)
- MAGEL2: Prader-Willi syndrome due to maternal uniparental disomy of chromosome 15 (ORPHA:98754, frequent); Prader-Willi syndrome (OMIM:176270, very frequent); Prader-Willi syndrome due to paternal deletion of 15q11q13 type 2 (ORPHA:177904, frequent); 4 more
- BGN: X-linked spondyloepimetaphyseal dysplasia (OMIM:300106)
- FGFR1: Pfeiffer syndrome type 1 (ORPHA:93258, frequent); osteoglophonic dysplasia (OMIM:166250)
- MBD5: intellectual developmental disorder, autosomal dominant 1 (OMIM:156200)
- SIN3A: chromosome 15q24 deletion syndrome (OMIM:613406, 1/11)
- USP9X: X-linked female restricted facial dysmorphism-short stature-choanal atresia-intellectual disability (ORPHA:480880, occasional); intellectual developmental disorder, X-linked 99, syndromic, female-restricted (OMIM:300968)
- TONSL: SPONASTRIME dysplasia (ORPHA:93357, occasional)
- RMRP: anauxetic dysplasia 1 (OMIM:607095, 2/2)
- CCDC47: trichohepatoneurodevelopmental syndrome (OMIM:618268, 4/4)
- CHSY1: Temtamy preaxial brachydactyly syndrome (ORPHA:363417, occasional)
- ASCC3: intellectual developmental disorder, autosomal recessive 81 (OMIM:620700, 1/11)
- NPAP1: Prader-Willi syndrome (OMIM:176270, very frequent)
- SNORD116-1: Prader-Willi syndrome (OMIM:176270, very frequent)
- HTT: Lopes-Maciel-Rodan syndrome (OMIM:617435)
- PDPN: 1p36 deletion syndrome (ORPHA:1606, very frequent)
- H4C3: Tessadori-van Haaften neurodevelopmental syndrome 1 (OMIM:619758, 1/3)
- RERE: 1p36 deletion syndrome (ORPHA:1606, very frequent)
- WNT7A: phocomelia, Schinzel type (OMIM:276820, very frequent)
- CUL4B: intellectual developmental disorder, X-linked, syndromic, Cabezas type (OMIM:300354, 7/14); X-linked intellectual disability, Cabezas type (ORPHA:85293, frequent)
